nitrite
Homo sapiens, Harmonizome dataset GeneRIF Biological Term Annotations

Set type: biological term
Association: gene-biological term associations from literature-supported statements describing functions of genes
Measurement: association by literature curation

Genes (19):
ADA, ADM, ALDH2, AOC3, CBS, CYGB, EPX, ESR1, HBB, MTARC1, MTARC2, NGB, NOS2, NOS3, PLA2G2A, PON1, SLC46A1, XDH, YWHAZ
